# organelle (part 2 of 2)

Organism: Homo sapiens
Source: Harmonizome dataset LOCATE Curated Protein Localization Annotations
Set type: cellular component
Association: protein-cellular component associations from low-throughput or high-throughput protein localization assays
Measurement: association by data aggregation

Organized structure of distinctive morphology and function. Includes the nucleus, mitochondria, plastids, vacuoles, vesicles, ribosomes and the cytoskeleton, and prokaryotic structures such as anammoxosomes and pirellulosomes. Excludes the plasma membrane. (Gene Ontology, GO_0043226)

Genes, continued:
MTOR, MTPAP, MTPN, MTREX, MTRF1, MTRF1L, MTSS1, MTTP, MTUS1, MTX1, MTX2, MUC1, MUC16, MUC2, MUL1, MUSTN1, MUTYH, MVP, MX1, MX2, MXD4, MXI1, MYADML, MYB, MYBBP1A,
MYBL1, MYBL2, MYC, MYCBP, MYCBP2, MYCL, MYCN, MYCT1, MYD88, MYEF2, MYH11, MYH9, MYL10, MYL6, MYLIP, MYO18A, MYO18B, MYO1B, MYO6, MYO9B, MYOCD, MYOD1, MYOF, MYPN, MYPOP,
MYRIP, MYSM1, MYT1, MYT1L, MZF1, N4BP3, NAA10, NAA15, NAA20, NAA38, NAAA, NAB1, NACA, NACC1, NAGA, NAGLU, NAGPA, NAGS, NAIP, NANOG, NANOGNB, NAP1L2, NAP1L3, NAP1L4, NAPA,
NAPG, NARF, NASP, NAT10, NAT9, NAV1, NAV3, NAXE, NBEA, NBN, NCALD, NCAPD2, NCAPD3, NCAPG, NCAPH, NCBP1, NCF4, NCK2, NCKIPSD, NCLN, NCOA1, NCOA2, NCOA3, NCOA5, NCOA6,
NCOA7, NCOR1, NCOR2, NCS1, NDC1, NDC80, NDE1, NDEL1, NDFIP1, NDN, NDP, NDRG1, NDRG2, NDRG4, NDST1, NDST3, NDUFA1, NDUFA10, NDUFA11, NDUFA13, NDUFA2, NDUFA5, NDUFA6, NDUFA7, NDUFA8,
NDUFA9, NDUFAB1, NDUFAF1, NDUFAF3, NDUFB1, NDUFB10, NDUFB5, NDUFB7, NDUFB8, NDUFS4, NDUFS5, NDUFS6, NDUFS7, NDUFS8, NDUFV2, NDUFV3, NEBL, NECAB3, NECAP2, NEDD4, NEDD8, NEDD9, NEIL1, NEIL2, NEK1,
NEK11, NEK3, NEK5, NEK6, NEK9, NELFA, NELFB, NELFCD, NELFE, NEMF, NES, NET1, NEU1, NEU4, NEURL1, NEUROD4, NEUROD6, NEUROG3, NF2, NFAT5, NFATC1, NFATC2, NFATC3, NFATC4, NFE2,
NFE2L3, NFIA, NFIB, NFIC, NFIL3, NFIX, NFKB1, NFKBIA, NFKBIB, NFKBIE, NFKBIZ, NFS1, NFU1, NFX1, NFYA, NFYB, NFYC, NGDN, NGRN, NHLH1, NHLH2, NHLRC1, NHP2, NHS, NIBAN2,
NICN1, NIN, NIP7, NIPBL, NIPSNAP1, NIPSNAP2, NISCH, NKRF, NKX2-1, NKX2-2, NKX2-3, NKX2-8, NKX3-1, NKX3-2, NKX6-1, NKX6-2, NKX6-3, NLE1, NLK, NLN, NLRP1, NME1, NME1-NME2, NME2, NME3,
NME4, NME8, NMNAT1, NMNAT2, NMNAT3, NNT, NOB1, NOL10, NOL12, NOL3, NOL4, NOL6, NOL7, NOL8, NOL9, NOLC1, NOMO1, NONO, NOP10, NOP14, NOP2, NOP53, NOP56, NOP58, NOP9,
NOS3, NOSIP, NOSTRIN, NOTCH1, NOTCH2, NOTCH4, NOVA1, NOX1, NPAS2, NPAS3, NPAS4, NPAT, NPC1, NPC2, NPEPPS, NPHP3, NPHS2, NPIPA1, NPM1, NPM2, NPRL2, NPTX1, NQO1, NR1D2, NR1H3,
NR1I2, NR1I3, NR2C1, NR2C2, NR2C2AP, NR2E3, NR2F1, NR2F6, NR3C1, NR4A1, NR4A2, NR4A3, NR5A2, NR6A1, NRAP, NRAS, NRBP1, NREP, NRF1, NRGN, NRIP1, NRL, NRM, NRP1, NRSN2,
NSA2, NSD1, NSD2, NSDHL, NSF, NSFL1C, NSG1, NSG2, NSL1, NSMCE1, NSMCE3, NSUN2, NT5C1B, NT5C1B-RDH14, NT5C3A, NT5M, NTAN1, NTF3, NTHL1, NTMT1, NTRK1, NUBP1, NUCB1, NUCKS1, NUCLEOLIN,
NUDC, NUDCD2, NUDT1, NUDT11, NUDT12, NUDT16L1, NUDT21, NUDT6, NUDT9, NUF2, NUFIP1, NUMA1, NUMB, NUP107, NUP153, NUP155, NUP160, NUP210, NUP214, NUP37, NUP42, NUP43, NUP50, NUP54, NUP58,
NUP62, NUP85, NUP88, NUP93, NUP98, NUPR1, NUSAP1, NUTF2, NUTM1, NVL, NXF1, NXF2, NXF3, NXN, OAS1, OAS2, OAS3, OASL, OAT, OBI1, OCA2, OCIAD1, OCM2, OCRL, ODAD2,
ODC1, OGDH, OGFOD2, OGG1, OGN, OGT, OIT3, OLA1, OLFM1, OLFM3, OLIG1, OLIG2, ONECUT1, ONECUT2, OPA1, OPA3, OPALIN, OPRK1, OPTN, ORC1, ORC2, ORC3, ORC4, ORC5, ORC6,
ORMDL2, OSBPL1A, OSBPL2, OSBPL3, OSBPL5, OSBPL6, OSBPL7, OSR1, OSR2, OSTF1, OTC, OTOG, OTOR, OTP, OTUD7A, OTX1, OTX2, OVOL1, OXA1L, OXCT1, OXCT2, OXR1, OXSM, OXSR1, P2RX2,
P2RX4, P2RY11, P3H2, P3H4, P4HA1, P4HA2, P4HTM, PA2G4, PABIR2, PABPC3, PABPN1, PACS1, PACS2, PAFAH1B1, PAICS, PAK1, PAK1IP1, PAK2, PAK4, PAK5, PAK6, PALLD, PALS2, PAM, PAM16,
PAOX, PAPOLA, PAPOLB, PAPOLG, PAPPA2, PAPSS1, PAPSS2, PAQR7, PAQR8, PARD6A, PARG, PARK7, PARL, PARM1, PARN, PARP1, PARP14, PARP2, PARP3, PARP4, PARP6, PARP8, PARVA, PASD1, PATZ1,
PAWR, PAX1, PAX2, PAX3, PAX5, PAX6, PAX7, PAX8, PAX9, PAXBP1, PAXIP1, PBK, PBRM1, PBX1, PBX3, PBX4, PC, PCBD1, PCBD2, PCBP1, PCBP2, PCCA, PCDHA1, PCDHA10, PCDHA11,
PCDHA12, PCDHA13, PCDHA2, PCDHA3, PCDHA4, PCDHA5, PCDHA6, PCDHA7, PCDHA8, PCDHA9, PCDHAC1, PCDHAC2, PCGF2, PCGF5, PCIF1, PCK2, PCLAF, PCM1, PCNA, PCNT, PCNX4, PCSK2, PCSK5, PCSK6, PCYT1B,
PDC, PDCD11, PDCD2, PDCD5, PDCD6, PDCD6IP, PDCD7, PDE3A, PDE3B, PDE4D, PDE4DIP, PDE5A, PDE6G, PDGFB, PDGFRA, PDGFRB, PDHA1, PDHA2, PDHX, PDIA2, PDIA3, PDIA4, PDIA5, PDIA6, PDILT,
PDK1, PDK3, PDK4, PDLIM2, PDLIM5, PDLIM7, PDP1, PDP2, PDPR, PDS5A, PDS5B, PDSS1, PDSS2, PDX1, PDZD2, PDZD4, PDZRN4, PEA15, PEBP4, PEDS1, PEDS1-UBE2V1, PEG10, PELO, PELP1, PEMT,
PENK, PER1, PER2, PER3, PERP, PES1, PEX1, PEX10, PEX11A, PEX11B, PEX11G, PEX13, PEX14, PEX16, PEX19, PEX2, PEX26, PEX5, PFDN5, PFKFB1, PFKFB2, PGAP1, PGAP3, PGK1, PGRMC1,
PGS1, PHACTR3, PHB1, PHC1, PHC2, PHF1, PHF12, PHF19, PHF2, PHF20, PHF3, PHF5A, PHF6, PHF7, PHF8, PHKA1, PHLDA1, PHLPP1, PHOX2A, PHOX2B, PHPT1, PHTF1, PHTF2, PHYH, PHYHIPL,
PHYKPL, PI4K2A, PI4K2B, PI4KA, PI4KB, PIAS1, PIAS2, PIAS4, PICALM, PICK1, PIGA, PIGB, PIGH, PIGK, PIGM, PIGN, PIGO, PIGQ, PIGT, PIGZ, PIK3C2G, PIK3CG, PIK3R2, PIK3R5, PIKFYVE,
PIN1, PIN4, PINX1, PIP4K2B, PIP5K1A, PIPOX, PISD, PITPNM3, PITX1, PITX2, PITX3, PJA2, PKD1, PKIA, PKIB, PKMYT1, PKN1, PKN3, PKNOX1, PKNOX2, PKP1, PKP2, PKP3, PKP4, PLA2G12A,
PLA2G15, PLA2G2A, PLA2G5, PLA2G6, PLA2G7, PLAG1, PLAGL2, PLCB1, PLCB2, PLCB3, PLCD4, PLCG1, PLCL2, PLD1, PLD2, PLEC, PLEKHA1, PLEKHA2, PLEKHA3, PLEKHA8, PLEKHF2, PLEKHN1, PLEKHO1, PLIN2, PLIN3,
PLK1, PLK2, PLK3, PLK4, PLN, PLOD2, PLOD3, PLP1, PLP2, PLPBP, PLPP2, PLPP7, PLRG1, PLSCR3, PLXNB3, PMAIP1, PMEL, PMF1, PMF1-BGLAP, PML, PMM2, PMPCA, PMS1, PMS2, PMS2P2,
PNKD, PNKP, PNMA1, PNMA2, PNMA3, PNMA8A, PNN, PNO1, PNPLA10P, PNPLA6, PNPLA8, PNRC1, POFUT2, POFUT3, POGLUT2, POGZ, POLA1, POLB, POLD2, POLD3, POLD4, POLDIP2, POLDIP3, POLE, POLE2,
POLE3, POLE4, POLG, POLG2, POLH, POLI, POLK, POLL, POLM, POLN, POLQ, POLR1A, POLR1B, POLR1C, POLR1D, POLR1F, POLR1H, POLR2A, POLR2B, POLR2C, POLR2E, POLR2F, POLR2G, POLR2H, POLR2J,
POLR2J2, POLR2K, POLR2L, POLR2M, POLR3D, POLR3E, POLR3F, POLR3H, POLR3K, POLRMT, POM121, POMC, POMT1, POMT2, POP1, POP4, POP5, POP7, POR, POU2F1, POU2F3, POU3F1, POU3F2, POU3F3, POU3F4,
POU6F1, POU6F2, PPA1, PPA2, PPAN, PPARA, PPARD, PPARG, PPARGC1A, PPAT, PPBP, PPFIA1, PPHLN1, PPIB, PPIC, PPIE, PPIF, PPIH, PPIL1, PPIL2, PPL, PPM1A, PPM1D, PPM1G, PPM1J,
PPM1K, PPP1CA, PPP1CB, PPP1CC, PPP1R10, PPP1R13B, PPP1R16B, PPP1R7, PPP1R8, PPP1R9A, PPP1R9B, PPP2CB, PPP2R1B, PPP2R2C, PPP2R3A, PPP2R3B, PPP2R3C, PPP2R5C, PPP2R5D, PPP3CA, PPP3CB, PPP4C, PPP4R1, PPP4R2, PPP4R3A,
PPP5C, PPP6C, PPT1, PPT2, PQBP1, PRAC1, PRAM1, PRC1, PRCC, PRCP, PRDM10, PRDM11, PRDM15, PRDM16, PRDM2, PRDM4, PRDM5, PRDM8, PRDM9, PRDX1, PRDX3, PRDX4, PRDX5, PRDX6, PREB,
PREP, PREX2, PRICKLE1, PRICKLE3, PRIM1, PRIM2, PRKAA2, PRKACA, PRKAR2B, PRKCA, PRKCB, PRKCD, PRKCE, PRKCG, PRKCI, PRKCQ, PRKCSH, PRKCZ, PRKD1, PRKDC, PRKG1, PRKN, PRKRIP1, PRKX, PRKY,
PRLR, PRM1, PRMT1, PRMT2, PRMT3, PRMT6, PRNP, PROCR, PROP1, PRP4K, PRPF18, PRPF19, PRPF3, PRPF4, PRPF40A, PRPF6, PRPF8, PRPH, PRR13, PRRC2A, PRRX1, PRSS16, PRSS23, PRSS33, PRSS8,
PRTN3, PSAP, PSAPL1, PSEN1, PSEN2, PSENEN, PSIP1, PSKH1, PSMA1, PSMA2, PSMA3, PSMA4, PSMA5, PSMA6, PSMA7, PSMA8, PSMB3, PSMB5, PSMB6, PSMB7, PSMB8, PSMB9, PSMC1, PSMC3IP, PSMC4,
PSMC5, PSMD10, PSMD14, PSMD7, PSMD9, PSME1, PSME2, PSME3, PSME3IP1, PSME4, PSMF1, PSMG2, PSPC1, PSTPIP2, PTBP1, PTBP3, PTCH2, PTDSS2, PTEN, PTF1A, PTGES2, PTGES3, PTGFRN, PTGIS, PTGS1,
PTGS2, PTHLH, PTK2, PTK2B, PTK6, PTMS, PTN, PTP4A1, PTP4A2, PTP4A3, PTPA, PTPN1, PTPN14, PTPN18, PTPN2, PTPN21, PTPN22, PTPN9, PTPRE, PTPRN, PTPRR, PTRH2, PTS, PTTG1IP, PUM2,
PUM3, PURA, PURB, PURG, PUS1, PUS7L, PWP1, PWP2, PXMP4, PXN, PXT1, PYCR1, PYGB, PYGM, PYGO1, PYGO2, PYHIN1, QARS, QDPR, QSOX1, QSOX2, R3HDM2, RAB10, RAB11A, RAB11B,
RAB11FIP1, RAB11FIP2, RAB11FIP3, RAB11FIP4, RAB11FIP5, RAB14, RAB15, RAB17, RAB18, RAB1A, RAB1B, RAB21, RAB22A, RAB23, RAB24, RAB25, RAB26, RAB27A, RAB29, RAB2A, RAB2B, RAB31, RAB33B, RAB35, RAB36,
RAB37, RAB39B, RAB3A, RAB3B, RAB3C, RAB3D, RAB3GAP2, RAB3IP, RAB40C, RAB43, RAB4A, RAB5A, RAB5B, RAB5C, RAB6A, RAB6B, RAB6C, RAB6D, RAB7B, RAB8A, RAB8B, RAB9A, RABEP1, RABEP2, RABEPK,
RABGAP1, RAC1, RACGAP1, RACK1, RAD1, RAD17, RAD18, RAD21, RAD23A, RAD23B, RAD50, RAD51, RAD51B, RAD51C, RAD51D, RAD52, RAD54B, RAD54L, RAD54L2, RAD9A, RAD9B, RADIL, RAE1, RAF1, RAG1,
RAI1, RALGAPA1, RALGPS2, RAMP1, RAMP2, RAMP3, RAN, RANBP1, RANBP2, RANBP3, RANBP6, RANBP9, RANGAP1, RANGRF, RAP1A, RAP1B, RAPGEF1, RAPGEF3, RAPGEF5, RAPSN, RARA, RARB, RARG, RASGRF1, RASGRF2,
RASGRP1, RASGRP3, RASIP1, RASL10A, RASSF1, RASSF9, RAVER1, RAVER2, RAX, RAX2, RB1, RB1CC1, RBAK, RBAK-RBAKDN, RBBP4, RBBP5, RBBP6, RBBP7, RBBP8, RBCK1, RBFOX1, RBFOX2, RBL1, RBL2, RBM10,
RBM11, RBM12, RBM14, RBM14-RBM4, RBM17, RBM19, RBM22, RBM23, RBM27, RBM28, RBM3, RBM34, RBM39, RBM4, RBM48, RBMS1, RBMS2, RBMS3, RBMX, RBMXL2, RBMY1A1, RBMY1B, RBMY1D, RBMY1E, RBMY1F,
RBMY1GP, RBP2, RBPJ, RBPJL, RBSN, RBX1, RC3H2, RCAN1, RCC1L, RCE1, RCHY1, RCL1, RCN1, RCN2, RCOR1, RCOR3, RD3, RDH10, RDH11, RDH14, RDM1, RDX, REC8, RECQL, RECQL4,
RECQL5, REEP6, REG1A, REL, RELB, RELN, REN, RENBP, RERE, RERG, REST, REV1, REV3L, REXO1, REXO2, REXO4, RFC1, RFC2, RFC3, RFC5, RFNG, RFX1, RFX2, RFX3, RFX4,
RFX5, RFX7, RFXANK, RFXAP, RGCC, RGL3, RGL4, RGMA, RGN, RGS10, RGS12, RGS14, RGS16, RGS3, RGS4, RGS6, RGS7, RGS8, RHOA, RHOB, RHOBTB1, RHOF, RHOG, RHOJ, RHOQ,
RHOT1, RHOT2, RHOXF2, RICTOR, RIDA, RIF1, RILP, RIMS1, RIN2, RIN3, RIOX2, RIPK3, RIT2, RLF, RLIM, RMDN3, RNASE4, RNASEH1, RNASEH2A, RND2, RND3, RNF11, RNF111, RNF112, RNF113A,
RNF114, RNF115, RNF128, RNF13, RNF130, RNF14, RNF141, RNF144A, RNF144B, RNF170, RNF180, RNF19A, RNF2, RNF20, RNF208, RNF216, RNF24, RNF25, RNF32, RNF34, RNF38, RNF4, RNF40, RNF5, RNF6,
RNF7, RNF8, RNMT, RNPC3, RNPS1, RO60, ROCK1, ROGDI, ROR1, ROR2, RORB, RORC, RP1, RP9, RPA1, RPA2, RPA3, RPAIN, RPF1, RPF2, RPGR, RPH3A, RPH3AL, RPL10, RPL10A,
RPL10L, RPL11, RPL12, RPL13, RPL14, RPL15, RPL17, RPL18, RPL22, RPL26, RPL27A, RPL28, RPL3, RPL31, RPL34, RPL36, RPL4, RPL6, RPL7, RPL8, RPL9, RPLP0, RPLP2, RPN1, RPP14,
RPP21, RPP25, RPP38, RPP40, RPRD1A, RPS14, RPS18, RPS19BP1, RPS23, RPS24, RPS27, RPS3, RPS3A, RPS4X, RPS6, RPS6KA1, RPS6KA2, RPS6KA3, RPS6KA4, RPS6KA5, RPS6KB1, RPS6KB2, RPS6KC1, RPSA, RRAGA,
RRAGC, RRAGD, RRAS2, RREB1, RRM2, RRM2B, RRN3, RRP1, RRP12, RRP15, RRP1B, RRP7A, RRP8, RRP9, RRS1, RSAD2, RSF1, RSL1D1, RSL24D1, RSPH1, RSPH6A, RTCA, RTEL1, RTN1, RTN2,
RTN3, RTN4, RTN4IP1, RTN4R, RTRAF, RUFY1, RUNX1, RUNX1T1, RUNX2, RUNX3, RUSC1, RUVBL1, RUVBL2, RWDD3, RXRA, RXRB, RXRG, RYR1, S100A1, S100A10, S100A13, S100A16, S100A2, S100A6, S100A7,
S100B, S100PBP, SAC3D1, SACM1L, SACS, SAFB, SAFB2, SALL1, SALL2, SALL3, SALL4, SAMD12, SAMHD1, SAMSN1, SAP130, SAP18, SAR1A, SAR1B, SARS1, SART1, SART3, SASH1, SAT1, SATB1, SAV1,
SBDS, SBF1, SC5D, SCAF11, SCAF4, SCAMP1, SCAMP2, SCAMP3, SCAMP5, SCAND1, SCAND2P, SCAND3, SCAP, SCAPER, SCARA3, SCARB2, SCD, SCD5, SCFD1, SCG3, SCG5, SCGB1A1, SCGN, SCMH1, SCML1,
SCML2, SCNM1, SCO2, SCP2, SCRG1, SCRT1, SCYL2, SCYL3, SDAD1, SDCBP, SDCCAG8, SDF2L1, SDF4, SDHA, SDHB, SDHC, SEBOX, SEC11A, SEC11C, SEC13, SEC14L1, SEC14L2, SEC14L3, SEC14L4, SEC22A,
SEC22B, SEC22C, SEC23A, SEC23B, SEC23IP, SEC24C, SEC24D, SEC31A, SEC61A1, SEC61G, SEC62, SEC63, SECISBP2, SECTM1, SEL1L, SELE, SELENBP1, SEM1, SEMA3B, SEMA4F, SENP1, SENP2, SENP3, SENP7, SEPTIN10,
SEPTIN11, SEPTIN2, SEPTIN3, SEPTIN4, SEPTIN5, SEPTIN6, SEPTIN7, SEPTIN8, SERBP1, SERF2, SERHL, SERP1, SERPINA1, SERPINA3, SERPINA5, SERPINB10, SERPINB5, SERPINB8, SERPINF1, SERPINH1, SERTAD1, SERTAD2, SET, SETBP1, SETD2,
SETD7, SETSIP, SF1, SF3A1, SF3A2, SF3A3, SF3B1, SF3B2, SF3B3, SF3B5, SFMBT1, SFPQ, SFSWAP, SFTPB, SFXN1, SFXN3, SGCB, SGCZ, SGK1, SGK3, SGMS1, SGMS2, SGPL1, SGPP1, SGPP2,
SGTA, SH3BGRL3, SH3BP5, SH3KBP1, SH3TC2, SHANK1, SHANK2, SHFL, SHISA5, SHOX, SHOX2, SHPK, SHPRH, SIDT2, SIGMAR1, SIL1, SIM1, SIM2, SIN3A, SINHCAF, SIPA1, SIRT1, SIRT2, SIRT3, SIRT5,
SIRT6, SIVA1, SIX1, SIX2, SIX3, SIX4, SIX5, SIX6, SKI, SKIC2, SKOR1, SKP1, SKP2, SLA, SLA2, SLAMF7, SLBP, SLC10A3, SLC10A7, SLC11A1, SLC11A2, SLC13A3, SLC16A1, SLC17A5, SLC17A6,
SLC18A2, SLC19A4P, SLC1A3, SLC1A5, SLC22A1, SLC22A5, SLC25A1, SLC25A11, SLC25A13, SLC25A14, SLC25A15, SLC25A16, SLC25A17, SLC25A18, SLC25A2, SLC25A20, SLC25A21, SLC25A22, SLC25A23, SLC25A25, SLC25A29, SLC25A3, SLC25A30, SLC25A31, SLC25A35,
SLC25A37, SLC25A38P1, SLC25A4, SLC25A40, SLC25A46, SLC25A47, SLC25A5, SLC25A52, SLC25A53, SLC27A2, SLC27A5, SLC29A2, SLC2A11, SLC2A13, SLC2A4RG, SLC2A8, SLC30A2, SLC30A3, SLC30A4, SLC30A5, SLC30A6, SLC30A7, SLC30A8, SLC30A9, SLC31A1,
SLC31A2, SLC32A1, SLC33A1, SLC35A2, SLC35A3, SLC35A5, SLC35C1, SLC35D1, SLC35D2, SLC35G2, SLC36A1, SLC37A3, SLC37A4, SLC39A1, SLC39A3, SLC39A6, SLC39A7, SLC39A8, SLC3A2, SLC41A2, SLC4A2, SLC51B, SLC52A1, SLC5A7, SLC6A16,
SLC6A3, SLC6A4, SLC6A5, SLC8B1, SLC9A3, SLC9A6, SLC9A7, SLC9A8, SLFN11, SLFN13, SLIRP, SLIT3, SLN, SLTM, SLU7, SLX9P1, SMAD1, SMAD2, SMAD3, SMAD4, SMAD5, SMAD6, SMAD7, SMAD9, SMARCA1,
SMARCA2, SMARCA4, SMARCA5, SMARCAL1, SMARCB1, SMARCC1, SMARCC2, SMARCD1, SMARCD2, SMARCD3, SMARCE1, SMC1A, SMC1B, SMC3, SMC4, SMC5, SMC6, SMG1, SMG6, SMG9, SMN1, SMN2, SMOX, SMPD1, SMPD3,
SMPX, SMU1, SMURF1, SMURF2, SMYD2, SNAI1, SNAI2, SNAP23, SNAP25, SNAP29, SNAPC1, SNAPC2, SNAPC3, SNAPC5, SNAPIN, SNCB, SND1, SNF8, SNN, SNRK, SNRNP200, SNRNP25, SNRNP35, SNRNP40, SNRNP70,
SNRPB, SNRPB2, SNRPC, SNRPD1, SNRPD2, SNRPD3, SNRPF, SNRPN, SNTG1, SNU13, SNUPN, SNURF, SNW1, SNX1, SNX12, SNX13, SNX14, SNX15, SNX16, SNX17, SNX18, SNX2, SNX27, SNX29P1, SNX3,
SNX4, SNX5, SNX6, SOAT1, SOAT2, SOCS7, SOD1, SOD2, SOHLH2, SON, SORBS1, SORBS2, SORBS3, SORT1, SOX1, SOX10, SOX11, SOX12, SOX13, SOX14, SOX15, SOX17, SOX2, SOX21, SOX3,
SOX30, SOX4, SOX5, SOX6, SOX7, SOX8, SOX9, SP1, SP110, SP140, SP140L, SP3, SP4, SP5, SP6, SP7, SP8, SPACA1, SPAG16, SPAG5, SPAG6, SPANXC, SPANXD, SPAST, SPATA7,
SPATC1, SPATC1L, SPATS2L, SPC24, SPCS2, SPCS2P4, SPCS3, SPDYA, SPEF1, SPEN, SPESP1, SPG21, SPG7, SPHAR, SPI1, SPIN2A, SPIN2B, SPIRE1, SPMAP2, SPMIP6, SPN, SPNS1, SPOP, SPOUT1, SPPL2B,
SPPL3, SPRY2, SPRY3, SPTBN1, SPTBN4, SPTBN5, SPTLC1, SPTLC2, SPZ1, SQLE, SQOR, SRC, SRCAP, SRD5A1, SRD5A2, SREBF1, SREBF2, SREK1, SREK1IP1, SRF, SRGN, SRP14, SRP19, SRP68, SRP72,
SRPK1, SRPK2, SRPK3, SRPRA, SRPRB, SRRM1, SRRM2, SRSF1, SRSF10, SRSF11, SRSF12, SRSF4, SRSF5, SRSF6, SRSF7, SRSF8, SRSF9, SRY, SS18, SS18L1, SSBP1, SSBP2, SSBP3, SSBP4, SSH1,
SSH2, SSH3, SSPN, SSR2, SSR3, SSR4, SSRP1, SSTR3, SSX1, SSX2, SSX2IP, SSX3, SSX5, SSX9P, ST13, ST18, ST3GAL1, ST3GAL2, ST3GAL3, ST3GAL4, ST3GAL5, ST3GAL6, ST6GAL1, ST6GALNAC1, ST8SIA1,
ST8SIA2, ST8SIA3, ST8SIA4, ST8SIA5, ST8SIA6, STAB1, STAG1, STAG2, STAM, STAMBP, STAMBPL1, STAP2, STAR, STARD13, STARD3, STARD3NL, STAT1, STAT2, STAT3, STAT4, STAT5A, STAT5B, STAT6, STAU1, STAU2,
STC1, STEAP1, STEAP2, STEAP3, STIM1, STIM2, STK11, STK16, STK17A, STK17B, STK24, STK26, STK32B, STK35, STK39, STK4, STMN1, STMN2, STMN4, STOM, STRA6, STRADA, STRADB, STRBP, STRN3,
STS, STUB1, STX12, STX16, STX18, STX5, STX6, STX7, STX8, STXBP1, STXBP2, STXBP5, STYK1, SUB1, SUDS3, SUFU, SUGP1, SUGT1, SULF1, SUMF1, SUMF2, SUMO1, SUMO2, SUMO3, SUMO4,
SUN1, SUN2, SUOX, SUPT16H, SUPT3H, SUPT4H1, SUPT5H, SURF1, SURF4, SURF6, SUV39H1, SUV39H2, SUZ12, SV2A, SV2B, SV2C, SVIL, SVOP, SWAP70, SYCP1, SYCP2, SYCP3, SYF2, SYMPK, SYN2,
SYN3, SYNCRIP, SYNE1, SYNE2, SYNE3, SYNGAP1, SYNGR1, SYNGR3, SYNJ1, SYNJ2, SYNJ2BP, SYNPO, SYNPO2, SYNPR, SYNRG, SYPL1, SYT1, SYT11, SYT13, SYT2, SYT3, SYT4, SYT5, SYT7, SYT9,
SYTL2, SYTL5, SYVN1, TACC1, TACC2, TACC3, TADA1, TADA2A, TADA2B, TADA3, TAF1, TAF10, TAF11, TAF12, TAF13, TAF15, TAF1A, TAF1B, TAF1C, TAF2, TAF4, TAF5, TAF5L, TAF6, TAF6L,
TAF7, TAF8, TAF9, TAFA1, TAFAZZIN, TAL1, TAL2, TAOK2, TAP2, TAPBP, TAPBPL, TARBP2, TARDBP, TAS1R2, TASP1, TATDN2, TAX1BP1, TAX1BP3, TBC1D1, TBC1D2B, TBCA, TBL1XR1, TBL1Y, TBL2, TBL3,
TBPL1, TBPL2, TBR1, TBX1, TBX15, TBX2, TBX20, TBX3, TBX5, TBX6, TBXAS1, TBXT, TC2N, TCAIM, TCEA1, TCEA2, TCEA3, TCEAL1, TCEAL5, TCERG1, TCF12, TCF15, TCF19, TCF20, TCF21,
TCF23, TCF3, TCF4, TCF7, TCF7L2, TCFL5, TCIRG1, TCL1A, TCL1B, TCOF1, TCP1, TCP10L, TCTN3, TDG, TDP1, TDP2, TDRD7, TEAD1, TEAD3, TEAD4, TECR, TEF, TEKT1, TEKT5, TELO2,
TEN1, TENM4, TENT4A, TENT4B, TEP1, TERF1, TERF1P5, TERF2, TERF2IP, TERT, TESK2, TESMIN, TET1, TEX14, TEX35, TFAM, TFAP2A, TFAP2B, TFAP2C, TFB1M, TFB2M, TFDP2, TFDP3, TFEC, TFIP11,
TFPI2, TG, TGFA, TGFB1I1, TGFBI, TGIF1, TGIF2, TGIF2LX, TGIF2LY, TGM2, TGOLN2, TGS1, THAP1, THAP10, THAP11, THAP12, THAP2, THAP5, THAP6, THAP7, THAP9, THG1L, THOC1, THOC2, THOC3,
THOC5, THRA, THRAP3, THRB, THRSP, THY1, THYN1, TIA1, TIAL1, TIAM1, TIGAR, TIGD6, TIMCC, TIMELESS, TIMM10B, TIMM13, TIMM17A, TIMM17B, TIMM21, TIMM22, TIMM23, TIMM44, TIMM50, TIMM8A, TIMM9,
TIMMDC1, TINF2, TIPARP, TIPIN, TJP1, TJP2, TK2, TLCD3B, TLCD4, TLE1, TLE2, TLE3, TLE4, TLE5, TLE6, TLK2, TLR1, TLR6, TLX1, TLX2, TM7SF2, TM9SF1, TM9SF2, TMA16, TMBIM6,
TMED10, TMED3, TMEM117, TMEM126A, TMEM130, TMEM132A, TMEM143, TMEM14B, TMEM14DP, TMEM168, TMEM185A, TMEM186, TMEM187, TMEM192, TMEM237, TMEM243, TMEM43, TMEM50A, TMEM50B, TMEM9, TMEM91, TMEM98, TMF1, TMLHE, TMPO,
TMPRSS3, TMTC2, TMUB2, TMX1, TNFAIP3, TNFRSF10C, TNFRSF10D, TNFRSF17, TNFRSF1A, TNFRSF6B, TNFSF10, TNFSF12-TNFSF13, TNFSF13, TNIP2, TNK2, TNKS, TNNI1, TNP2, TNPO3, TNRC6A, TOB1, TOB2, TOE1, TOLLIP, TOM1,
TOM1L1, TOMM20, TOMM22, TOMM34, TOMM40, TOMM40L, TOMM7, TOMM70, TOP1, TOP1MT, TOP2A, TOP2B, TOP3A, TOP6BL, TOPBP1, TOPORS, TOR1A, TOR1AIP1, TOR3A, TOX, TOX3, TOX4, TP53, TP53BP1, TP53BP2,
TP53INP1, TP53INP2, TP53RK, TP53TG3, TP73, TPM2, TPM3, TPM4, TPP1, TPPP, TPR, TPRKB, TPSB2, TPSD1, TPSG1, TPST1, TPST2, TPT1, TPTE, TPTE2, TPTE2P2, TPX2, TRA2A, TRADD, TRAF4,
TRAF7, TRAK1, TRAM1, TRAM2, TRAP1, TRAPPC1, TRAPPC10, TRAPPC2, TRAPPC4, TRAPPC6B, TRAPPC8, TRDMT1, TRERF1, TREX1, TREX2, TRHR, TRIB3, TRIM10, TRIM13, TRIM14, TRIM21, TRIM23, TRIM24, TRIM25, TRIM27,
TRIM31, TRIM32, TRIM33, TRIM35, TRIM36, TRIM37, TRIM38, TRIM40, TRIM41, TRIM42, TRIM46, TRIM48, TRIM50, TRIM55, TRIM56, TRIM6, TRIM62, TRIM68, TRIM69, TRIM7, TRIM73, TRIM74, TRIM8, TRIOBP, TRIP12,
TRIP13, TRIP4, TRIP6, TRIT1, TRMT1, TRMT1L, TRMU, TRNT1, TRPC4AP, TRPM3, TRPS1, TRPV1, TRPV3, TRPV4, TRPV5, TSC2, TSC22D1, TSC22D3, TSEN2, TSFM, TSG101, TSHR, TSHZ1, TSHZ3, TSLIG3A,
TSN, TSNAX, TSNAXIP1, TSPO, TSPY1, TSPY3, TSPYL1, TSPYL2, TSR1, TST, TTC8, TTF1, TTF2, TTLL13, TTN, TUB, TUBA1B, TUBA8, TUBB1, TUBB2A, TUBB4B, TUBD1, TUBE1, TUBG1, TUBGCP2,
TUBGCP4, TUBGCP5, TUBGCP6, TUFM, TULP1, TULP3, TUSC3, TUT4, TUT7, TWIST1, TWNK, TXK, TXN, TXN2, TXNDC12, TXNDC2, TXNDC5, TXNIP, TXNL4A, TXNRD2, TYK2, TYMP, TYMS, TYRP1, U2AF1,
U2AF2, UACA, UBA1, UBA2, UBA3, UBA7, UBASH3A, UBC, UBD, UBE2A, UBE2B, UBE2C, UBE2D1, UBE2D3, UBE2E1, UBE2E3, UBE2G1, UBE2G2, UBE2H, UBE2I, UBE2J1, UBE2J2, UBE2L3, UBE2N, UBE2U,
UBE2V1, UBE2V2, UBE3A, UBIAD1, UBL3, UBL4A, UBN1, UBOX5, UBP1, UBQLN1, UBQLN2, UBQLN4, UBR5, UBTF, UBXN11, UCP1, UCP2, UCP3, UFD1, UGCG, UGGT1, UGT1A1, UGT1A3, UGT1A4, UGT1A6,
UGT1A8, UGT1A9, UGT2A1, UGT2B10, UGT2B11, UGT2B17, UGT2B28, UGT2B4, UGT2B7, UHMK1, UHRF1, UHRF2, ULK1, UMPS, UNC50, UNCX, UNG, UNKL, UPF1, UPF2, UPF3A, UPF3B, UPK1A, UPK1B, UPK3A,
UPK3B, UQCC1, UQCR11, UQCRC2, UQCRFS1, URB1, URB2, URI1, USE1, USF1, USF2, USO1, USP1, USP11, USP12, USP16, USP18, USP20, USP24, USP33, USP37, USP39, USP4, USP44, USP48,
USP49, USP6, USP7, UTP11, UTP14C, UTP15, UTP18, UTP25, UTP3, UTP4, UTP6, UTY, UXS1, UXT, VAMP1, VAMP2, VAMP7, VAMP8, VAPA, VASP, VAV1, VAV2, VAX1, VBP1, VCL,
VCP, VCPIP1, VCX2, VCX3A, VCY1B, VDAC1, VDAC2, VDAC3, VDR, VEZF1, VGLL4, VHL, VILL, VIM, VKORC1, VKORC1L1, VLDLR, VMA21, VMP1, VNN2, VOPP1, VPREB3, VPS11, VPS16, VPS18,
VPS26A, VPS28, VPS29, VPS33A, VPS35, VPS36, VPS37A, VPS37C, VPS39, VPS41, VPS45, VPS54, VPS72, VRK1, VRK2, VRK3, VRTN, VSX1, VSX2, VTI1B, VWF, WAC, WAPL, WARS2, WAS,
WASF3, WASL, WBP11, WBP4, WDCP, WDHD1, WDR1, WDR12, WDR18, WDR3, WDR33, WDR36, WDR44, WDR46, WDR48, WDR5, WDR55, WDR7, WDR74, WDR77, WDR89, WEE1, WFIKKN1, WFS1, WHR1,
WHRN, WIPF1, WIPF2, WIZ, WRN, WRNIP1, WSB1, WT1, WTAP, WWOX, WWTR1, XAB2, XAF1, XAGE1B, XBP1, XDH, XIAP, XK, XPC, XPNPEP3, XPO1, XPO4, XPO5, XPO6, XPO7,
XPOT, XRCC1, XRCC3, XRCC4, XRCC5, XRCC6, XRN2, XRRA1, XYLT2, YAF2, YAP1, YARS2, YBX2, YBX3, YIF1A, YIPF1, YIPF2, YIPF3, YIPF4, YIPF6, YKT6, YLPM1, YME1L1, YPEL1, YPEL2,
YTHDC1, YWHAB, YWHAE, YWHAG, YWHAH, YWHAQ, YWHAZ, YY1, YY1AP1, YY2, ZAP70, ZBED1, ZBED2, ZBED3, ZBED4, ZBTB1, ZBTB10, ZBTB14, ZBTB16, ZBTB17, ZBTB18, ZBTB20, ZBTB21, ZBTB24, ZBTB25,
ZBTB26, ZBTB35, ZBTB38, ZBTB39, ZBTB4, ZBTB40, ZBTB43, ZBTB48, ZBTB49, ZBTB5, ZBTB7A, ZBTB7B, ZBTB9, ZC3H14, ZC3H7A, ZC3H7B, ZC3H8, ZC3HAV1, ZC3HC1, ZCCHC14, ZCCHC17, ZCCHC2, ZCCHC4, ZCCHC7, ZCRB1,
ZCWPW1, ZDHHC15, ZDHHC16, ZDHHC17, ZDHHC3, ZDHHC8, ZEB1, ZEB2, ZFAND3, ZFAND5, ZFAT, ZFHX2, ZFHX3, ZFHX4, ZFP14, ZFP3, ZFP30, ZFP36, ZFP36L1, ZFP36L2, ZFP37, ZFP41, ZFP62, ZFP64, ZFP69,
ZFP82, ZFP91, ZFPL1, ZFR, ZFX, ZFY, ZFYVE1, ZFYVE16, ZFYVE26, ZFYVE28, ZGPAT, ZHX1, ZHX2, ZHX3, ZIC1, ZIC2, ZIC3, ZIC4, ZIC5, ZKSCAN2, ZKSCAN3, ZKSCAN5, ZKSCAN7, ZKSCAN8, ZMAT1,
ZMAT2, ZMAT3, ZMAT4, ZMIZ1, ZMIZ2, ZMPSTE24, ZMYM2, ZMYM3, ZMYM4, ZMYM5, ZMYM6, ZMYND11, ZMYND12, ZMYND8, ZNF106, ZNF112, ZNF12, ZNF121, ZNF124, ZNF132, ZNF134, ZNF136, ZNF138, ZNF14, ZNF140,
ZNF141, ZNF142, ZNF146, ZNF148, ZNF155, ZNF157, ZNF16, ZNF160, ZNF165, ZNF174, ZNF177, ZNF182, ZNF189, ZNF19, ZNF195, ZNF197, ZNF2, ZNF20, ZNF200, ZNF202, ZNF205, ZNF207, ZNF208, ZNF211, ZNF212,
ZNF213, ZNF215, ZNF217, ZNF219, ZNF226, ZNF232, ZNF233, ZNF235, ZNF236, ZNF239, ZNF24, ZNF248, ZNF25, ZNF253, ZNF256, ZNF26, ZNF260, ZNF263, ZNF264, ZNF266, ZNF267, ZNF271P, ZNF273, ZNF274, ZNF276,
ZNF277, ZNF280A, ZNF280B, ZNF280D, ZNF282, ZNF285, ZNF300, ZNF311, ZNF317, ZNF318, ZNF319, ZNF32, ZNF320, ZNF322P1, ZNF326, ZNF329, ZNF334, ZNF335, ZNF337, ZNF33A, ZNF34, ZNF341, ZNF343, ZNF346, ZNF35,
ZNF350, ZNF354A, ZNF354B, ZNF358, ZNF362, ZNF366, ZNF367, ZNF37A, ZNF382, ZNF384, ZNF385D, ZNF394, ZNF395, ZNF396, ZNF398, ZNF407, ZNF41, ZNF410, ZNF414, ZNF419, ZNF423, ZNF426, ZNF43, ZNF432, ZNF44,
ZNF445, ZNF451, ZNF468, ZNF471, ZNF473, ZNF479, ZNF483, ZNF484, ZNF491, ZNF496, ZNF500, ZNF501, ZNF506, ZNF512, ZNF512B, ZNF518B, ZNF519, ZNF521, ZNF524, ZNF526, ZNF527, ZNF528, ZNF532, ZNF536, ZNF543,
ZNF547, ZNF549, ZNF550, ZNF552, ZNF554, ZNF557, ZNF558, ZNF559, ZNF560, ZNF561, ZNF562, ZNF565, ZNF566, ZNF567, ZNF571, ZNF572, ZNF576, ZNF585A, ZNF589, ZNF592, ZNF594, ZNF595, ZNF596, ZNF606, ZNF614,
ZNF616, ZNF620, ZNF621, ZNF622, ZNF644, ZNF646, ZNF648, ZNF649, ZNF652, ZNF654, ZNF660, ZNF662, ZNF664, ZNF668, ZNF669, ZNF680, ZNF682, ZNF684, ZNF688, ZNF697, ZNF70, ZNF702P, ZNF706, ZNF709, ZNF711,
ZNF713, ZNF721, ZNF74, ZNF740, ZNF747, ZNF75A, ZNF75D, ZNF763, ZNF764, ZNF768, ZNF77, ZNF771, ZNF772, ZNF780A, ZNF781, ZNF785, ZNF786, ZNF787, ZNF79, ZNF792, ZNF793, ZNF8, ZNF804B, ZNF81, ZNF816,
ZNF818P, ZNF835, ZNF92, ZNF93, ZNFX1, ZNHIT3, ZNRF1, ZNRF2, ZPR1, ZRANB1, ZRANB2, ZRANB3, ZRSR2, ZSCAN10, ZSCAN16, ZSCAN2, ZSCAN20, ZSCAN21, ZSCAN22, ZSCAN26, ZSCAN29, ZSCAN32, ZSWIM2, ZSWIM3, ZW10,
ZWINT, ZXDA, ZXDB, ZYX

Link: http://locate.imb.uq.edu.au/searchpages/HumanGO:0043226.shtml
